FOXP2 (Homo sapiens): relations recorded in curated interaction databases

FOXP2 interacts with CCNC (IntAct/BioGRID) [PMID 25416956]; CDK3 (IntAct/BioGRID) [PMID 32296183]; CSNK1E (IntAct/BioGRID) [PMID 28514442, 33961781]; CTBP1 (IntAct/BioGRID) [PMID 14701752, 21653829, 24722188, 25416956, 27107012]; CTBP2 (IntAct/BioGRID) [PMID 21653829, 25416956, 32296183]; DSG4 (IntAct/BioGRID) [PMID 28514442, 33961781]; DUSP14 (IntAct/BioGRID) [PMID 28514442, 33961781]; EFHD1 (IntAct/BioGRID) [PMID 28514442, 33961781]; ELMO3 (BioGRID) [PMID 33961781]; FAM124A (IntAct/BioGRID) [PMID 25416956]; FBXW7 (BioGRID) [PMID 29346117]; FEV (IntAct/BioGRID) [PMID 35140242]; FOXP1 (IntAct/DIP/BioGRID/HPRD) [PMID 14701752, 19907493, 24893771, 25027557, 25609649, 25853299 and 4 more]; FOXP3 (IntAct/BioGRID) [PMID 25609649, 28514442, 33961781]; FOXP4 (IntAct/DIP/BioGRID) [PMID 14701752, 19907493, 25027557, 25609649, 28507505, 28514442 and 1 more]; GATAD2B (BioGRID) [PMID 20185820]; H2AC20 (IntAct/BioGRID) [PMID 28514442, 33961781]; HSP90AA1 (BioGRID) [PMID 22939624]; HSP90AB1 (IntAct) [PMID 22939624]; LNX1 (IntAct/BioGRID) [PMID 32296183]; LRRC15 (IntAct/BioGRID) [PMID 28514442]; MAPK3 (IntAct/BioGRID) [PMID 24722188]; MKRN2 (BioGRID) [PMID 32460013]; MRPL12 (IntAct/BioGRID) [PMID 28514442, 33961781]; NEK4 (IntAct/BioGRID) [PMID 25798074].
FOXP2 interacts with NFATC2 (IntAct) [PMID 16873067]; PAX5 (BioGRID) [PMID 14701752, 25609649, 28507505, 28514442, 33961781]; PHIP (BioGRID) [PMID 31753913]; PIAS3 (IntAct/BioGRID) [PMID 21653829]; PIN1 (IntAct/BioGRID) [PMID 25416956, 32296183]; PKP3 (IntAct/BioGRID) [PMID 28514442]; PTGES3 (BioGRID) [PMID 33961781]; RPIA (IntAct/BioGRID) [PMID 24722188, 25416956]; S100A2 (IntAct/BioGRID) [PMID 28514442, 33961781]; SDCBP (IntAct/BioGRID) [PMID 25416956]; SELENBP1 (IntAct/BioGRID) [PMID 28514442, 33961781]; SP4 (IntAct/BioGRID) [PMID 24722188, 25416956]; TBR1 (IntAct/BioGRID) [PMID 21653829, 25232744]; TLE5 (IntAct/BioGRID) [PMID 25416956, 32296183]; TRIM67 (BioGRID) [PMID 36215168]; TSACC (IntAct/BioGRID) [PMID 25416956, 32296183]; USP16 (HPRD) [PMID 14701752]; VIRMA (BioGRID) [PMID 29507755]; VSIG8 (IntAct/BioGRID) [PMID 28514442, 33961781].